Fukomys anselli: curated Gene Ontology annotations
Source: UniProt-GOA
Evidence codes: ISS sequence or structural similarity

cholesterol binding (molecular function, GO:0015485)
- E3VX35 (Apolipoprotein D): enables, ISS

cytosolic ribosome (cellular component, GO:0022626)
- E3VX35: located in, ISS

dendrite (cellular component, GO:0030425)
- E3VX35: located in, ISS

extracellular region (cellular component, GO:0005576)
- E3VX35: located in, ISS

neuronal cell body (cellular component, GO:0043025)
- E3VX35: located in, ISS

perinuclear region of cytoplasm (cellular component, GO:0048471)
- E3VX35: located in, ISS

glucose metabolic process (biological process, GO:0006006)
- E3VX35: involved in, ISS

lipid metabolic process (biological process, GO:0006629)
- E3VX35: involved in, ISS

negative regulation of T cell migration (biological process, GO:2000405)
- E3VX35: involved in, ISS

negative regulation of cytokine production involved in inflammatory response (biological process, GO:1900016)
- E3VX35: involved in, ISS

negative regulation of focal adhesion assembly (biological process, GO:0051895)
- E3VX35: involved in, ISS

negative regulation of lipoprotein lipid oxidation (biological process, GO:0060588)
- E3VX35: involved in, ISS

negative regulation of monocyte chemotactic protein-1 production (biological process, GO:0071638)
- E3VX35: involved in, ISS

negative regulation of platelet-derived growth factor receptor signaling pathway (biological process, GO:0010642)
- E3VX35: involved in, ISS

negative regulation of protein import into nucleus (biological process, GO:0042308)
- E3VX35: involved in, ISS

negative regulation of smooth muscle cell proliferation (biological process, GO:0048662)
- E3VX35: involved in, ISS

negative regulation of smooth muscle cell-matrix adhesion (biological process, GO:2000098)
- E3VX35: involved in, ISS

peripheral nervous system axon regeneration (biological process, GO:0014012)
- E3VX35: involved in, ISS

response to axon injury (biological process, GO:0048678)
- E3VX35: involved in, ISS

response to reactive oxygen species (biological process, GO:0000302)
- E3VX35: involved in, ISS

tissue regeneration (biological process, GO:0042246)
- E3VX35: involved in, ISS
